Organism: Mus musculus
Source: Gene Ontology annotations
Aspect: biological process
Evidence codes: IBA biological aspect of ancestor; IEA electronic annotation; ISO sequence orthology; ISS sequence or structural similarity

Genes annotated directly (3):
- Aldh6a1 (aldehyde dehydrogenase family 6, subfamily A1): involved in, IBA; ISO; IEA
- Dpyd (dihydropyrimidine dehydrogenase): involved in, ISS; IBA; IEA; ISO
- Dpys (dihydropyrimidinase): involved in, ISO; ISS PMID:8307005

GO term: thymine catabolic process
The chemical reactions and pathways resulting in the breakdown of thymine, 5-methyluracil, one of the two major pyrimidine bases present (as thymidine) in DNA but not found in RNA other than (as ribothymidine) in transfer RNA, where it is a minor base.
Identifier: GO:0006210
Synonyms: thymine breakdown; thymine catabolism; thymine degradation
Parent terms: is a pyrimidine nucleobase catabolic process; is a thymine metabolic process
